Organism: Homo sapiens
Source: Harmonizome dataset DisGeNET Gene-Disease Associations
Set type: disease
Association: gene-disease associations curated from genetic association studies
Measurement: genetic association by data aggregation from genome-wide association and other genetic association studies

Genes (176):
ABL1, ADA, AKT2, ALK, APC, AR, ARID1A, ASCL1, AURKA, AXL, BCL2, BCOR, BIRC5, BRAF, BSG, CALCA, CASP8, CAV1, CBR1, CCK, CCND1, CD274, CD44, CD99, CDK2AP2,
CDK4, CDKN1B, CDKN2A, CDX2, CEACAM5, CHEK1, CHGA, CIC, CKAP4, CLDN4, CPB2, CREBBP, CTAG1A, CTAG1B, CTNNB1, CXCL8, CXCR2, CYP1A1, CYP2A6, CYP2D6, CYP2E1, DCTN6, DICER1, DNER, DNMT3B,
EGF, EGFR, EML4, ENO2, ERBB2, ERG, ETV4, EWSR1, EZH2, FBXW7, FEZ1, FGFR1, FHIT, FOXA1, FOXA2, FOXL2, FSHR, GRP, GSTM1, HBEGF, HRAS, IFI27, IGF1R, IGF2BP3, IGFBP2,
IL23R, IL6, ING5, INSM1, ISL1, KIT, KLK3, KRAS, KRT19, KRT20, LAMTOR2, LGALS3, LIAT1, LIN28A, MAP2, MET, MLH1, MRC1, MSH2, MSH6, MTHFR, MTOR, MUC16, MYB, MYCL,
NAPSA, NCAM1, NFATC2, NKX2-1, NOTCH2, NPPA, NUTM1, PAX3, PAX5, PDCD1, PDGFRA, PIGR, PIK3CA, PIK3CB, PIK3CD, PIK3CG, POMC, POU5F1, PPARG, PSMD9, PTEN, PYCARD, RAD50, RAF1, RASSF1,
RB1, RET, RHBDF2, RIPK3, RNASE3, RPE65, RPL17, RPL17-C18orf32, RPP14, S100A9, SATB2, SCGB1A1, SET, SF3B6, SFN, SFXN1, SKP2, SLC22A3, SMAD4, SMARCA1, SMARCA2, SMARCA4, SMARCB1, SMARCC1, SMUG1,
SNCA, SOX2, SPATA2, STMN1, STS, SUB1, SYK, SYP, TERT, TGFB1, TGFBR2, TGM2, THBD, THRA, TICAM2, TLE1, TMED7, TMED7-TICAM2, TMPRSS2, TP53, TP63, TTF1, UGT1A1, UVRAG, VIM,
ZNRD2

Set: Carcinoma, Small Cell
Link: https://www.disgenet.org/browser/0/1/0/C0262584
